syntaxin binding (GO:0019905)
Caenorhabditis elegans, WormEnrichr library GO Molecular Function AutoRIF Predicted zscore

Set type: genes predicted for the term from their co-expression with genes already linked to it

Genes (200):
aat-5 abts-3 acy-1 acy-2 aex-3 amt-3 arcp-1 arrd-17 B0198.3 bam-2 bug-1 C02B10.3 C03H5.6 C26D10.6 C29H12.6 cab-1 cah-6 cal-4 camt-1 ccb-1 cdka-1 cest-19 cfi-1 cha-1 ckr-2
clh-2 clip-1 cmk-1 cpna-5 ctbp-1 daf-5 dgk-1 dgk-3 dgk-5 DH11.5 dmsr-1 dmsr-8 dop-1 dop-2 dop-5 dyc-1 dyn-1 eat-4 egl-19 egl-2 egl-21 egl-8 F10E7.9 F19C6.3 F21D12.3
F28E10.1 F32B5.7 F33G12.6 F54C9.7 F54E4.3 F54G2.1 flp-1 fmil-1 frm-3 frm-8 gar-1 gar-2 gbb-1 gbb-2 glb-25 glc-3 gpa-7 gpcp-1 H01G02.3 H10E21.5 hif-1 hlh-30 ida-1 ilcr-1 inx-1
jip-1 jnk-1 jph-1 K05F1.6 K09F5.6 kcnl-1 kin-1 kin-2 kvs-3 lad-2 lec-3 lev-10 lgc-39 lgc-46 lgc-56 lge-1 lim-9 lin-14 M03C11.1 madd-4 mapk-15 marc-5 max-1 mfsd-6 mgl-3
mig-39 mpz-1 nca-2 ncx-4 ndrr-2 nep-11 nep-21 nep-26 nhr-1 nhr-40 nlp-8 nlr-1 npr-2 npr-3 npr-7 nrsn-1 nrx-1 nssp-60 nssp-70 olrn-1 pde-1 pde-3 pde-4 pdfr-1 pghm-1
pitp-1 plc-1 pll-1 plx-2 prhg-1 ptl-1 ptp-1 ptp-3 qui-1 rab-3 rbf-1 rgs-6 rhgf-1 rimb-1 rpy-1 sad-1 seb-3 sipa-1 slo-1 sng-1 snt-1 snt-3 snt-4 sol-1 spv-1
sta-1 sul-2 syd-1 T12A7.2 T28D6.4 T28D6.5 tag-180 tax-6 tba-5 tbc-16 tbc-8 tom-1 tpa-1 trk-1 trp-2 twk-2 tyra-3 ubc-17 ubc-21 unc-1 unc-10 unc-103 unc-104 unc-13 unc-14
unc-17 unc-18 unc-2 unc-36 unc-41 unc-43 unc-64 unc-7 unc-70 unc-73 unc-77 unc-79 unc-80 unc-9 VM106R.1 W05H12.1 Y47A7.2 Y54G2A.26 Y64G10A.7 Y73F8A.5 zag-1 ZC581.9 zfh-2 ZK265.7 ZK287.1
